Gene list: mmp3
Species: Homo sapiens
Database: Harmonizome dataset GeneRIF Biological Term Annotations
Description: matrix metallopeptidase 3. Proteins of the matrix metalloproteinase (MMP) family are involved in the breakdown of extracellular matrix in normal physiological processes, such as embryonic development, reproduction, and tissue remodeling, as well as in disease processes, such as arthritis and metastasis. Most MMP's are secreted as inactive proproteins which are activated when cleaved by extracellular proteinases. This gene encodes an enzyme which degrades fibronectin, laminin, collagens III, IV, IX, and X, and cartilage proteoglycans. The enzyme is thought to be involved in wound repair, progression of atherosclerosis, and tumor initiation. The gene is part of a cluster of MMP genes which localize to chromosome 11q22.3. [provided by RefSeq, Jul 2008] (NCBI Entrez Gene Database, 4314)
Set type: biological term
Association: gene-biological term associations from literature-supported statements describing functions of genes
Measurement: association by literature curation

Genes (121):
- ACAN (aggrecan)
- ADAMTS5 (ADAM metallopeptidase with thrombospondin type 1 motif 5)
- ADIPOQ (adiponectin, C1Q and collagen domain containing)
- ADIPOR1 (adiponectin receptor 1)
- AGER (advanced glycosylation end-product specific receptor)
- ANGPTL4 (angiopoietin like 4)
- APOE (apolipoprotein E)
- AURKA (aurora kinase A)
- BCL2 (BCL2 apoptosis regulator)
- BMI1 (BMI1 proto-oncogene, polycomb ring finger)
- BMP4 (bone morphogenetic protein 4)
- BRCA1 (BRCA1 DNA repair associated)
- BRCA2 (BRCA2 DNA repair associated)
- CAV1 (caveolin 1)
- CBX3 (chromobox 3)
- CCK (cholecystokinin)
- CCL11 (C-C motif chemokine ligand 11)
- CCL13 (C-C motif chemokine ligand 13)
- CCL2 (C-C motif chemokine ligand 2)
- CCL20 (C-C motif chemokine ligand 20)
- CCN1 (cellular communication network factor 1)
- CCN2 (cellular communication network factor 2)
- CCR6 (C-C motif chemokine receptor 6)
- CD68 (CD68 molecule)
- CDH1 (cadherin 1)
- CDKN2A (cyclin dependent kinase inhibitor 2A)
- CDKN2C (cyclin dependent kinase inhibitor 2C)
- COL3A1 (collagen type III alpha 1 chain)
- COL5A1 (collagen type V alpha 1 chain)
- CXCL13 (C-X-C motif chemokine ligand 13)
- CXCL8 (C-X-C motif chemokine ligand 8)
- DSPP (dentin sialophosphoprotein)
- ECE1 (endothelin converting enzyme 1)
- ECE2 (endothelin converting enzyme 2)
- ENPP1 (ectonucleotide pyrophosphatase/phosphodiesterase 1)
- ESR1 (estrogen receptor 1)
- FAS (Fas cell surface death receptor)
- FASLG (Fas ligand)
- FOXO3 (forkhead box O3)
- GDF5 (growth differentiation factor 5)
- GPI (glucose-6-phosphate isomerase)
- GPR65 (G protein-coupled receptor 65)
- HAVCR1 (hepatitis A virus cellular receptor 1)
- HIF1A (hypoxia inducible factor 1 subunit alpha)
- HMGB1 (high mobility group box 1)
- HNRNPK (heterogeneous nuclear ribonucleoprotein K)
- HOXA10 (homeobox A10)
- HSP90AA1 (heat shock protein 90 alpha family class A member 1)
- HTRA1 (HtrA serine peptidase 1)
- IGF2 (insulin like growth factor 2)
- IGFBP3 (insulin like growth factor binding protein 3)
- IL15 (interleukin 15)
- IL17RA (interleukin 17 receptor A)
- IL1A (interleukin 1 alpha)
- IL1B (interleukin 1 beta)
- IL6 (interleukin 6)
- JUN (Jun proto-oncogene, AP-1 transcription factor subunit)
- LEP (leptin)
- LIF (LIF interleukin 6 family cytokine)
- LRP1 (LDL receptor related protein 1)
- MAPK14 (mitogen-activated protein kinase 14)
- MMEL1 (membrane metalloendopeptidase like 1)
- MMP1 (matrix metallopeptidase 1)
- MMP10 (matrix metallopeptidase 10)
- MMP12 (matrix metallopeptidase 12)
- MMP13 (matrix metallopeptidase 13)
- MMP14 (matrix metallopeptidase 14)
- MMP2 (matrix metallopeptidase 2)
- MMP3 (matrix metallopeptidase 3)
- MMP7 (matrix metallopeptidase 7)
- MMP8 (matrix metallopeptidase 8)
- MMP9 (matrix metallopeptidase 9)
- MTNR1B (melatonin receptor 1B)
- MYB (MYB proto-oncogene, transcription factor)
- NFKB1 (nuclear factor kappa B subunit 1)
- NR1H2 (nuclear receptor subfamily 1 group H member 2)
- NR1H3 (nuclear receptor subfamily 1 group H member 3)
- OLR1 (oxidized low density lipoprotein receptor 1)
- OSM (oncostatin M)
- PDGFRB (platelet derived growth factor receptor beta)
- PGF (placental growth factor)
- PKD1 (polycystin 1, transient receptor potential channel interacting)
- PLA2G4A (phospholipase A2 group IVA)
- PLAT (plasminogen activator, tissue type)
- PLAU (plasminogen activator, urokinase)
- PLG (plasminogen)
- PON1 (paraoxonase 1)
- PPIA (peptidylprolyl isomerase A)
- PTGER2 (prostaglandin E receptor 2)
- PTGER4 (prostaglandin E receptor 4)
- PTGS2 (prostaglandin-endoperoxide synthase 2)
- PTPN11 (protein tyrosine phosphatase non-receptor type 11)
- PTPRA (protein tyrosine phosphatase receptor type A)
- RASGRF1 (Ras protein specific guanine nucleotide releasing factor 1)
- RELA (RELA proto-oncogene, NF-kB subunit)
- RNF213 (ring finger protein 213)
- SERPINE1 (serpin family E member 1)
- SIM2 (SIM bHLH transcription factor 2)
- SIRT1 (sirtuin 1)
- SLC23A1 (solute carrier family 23 member 1)
- SLC23A2 (solute carrier family 23 member 2)
- SNCA (synuclein alpha)
- SOX2 (SRY-box transcription factor 2)
- SPAG16 (sperm associated antigen 16)
- SPARC (secreted protein acidic and cysteine rich)
- STAT3 (signal transducer and activator of transcription 3)
- TAC1 (tachykinin precursor 1)
- TGFB1 (transforming growth factor beta 1)
- TGFB3 (transforming growth factor beta 3)
- TIMP1 (TIMP metallopeptidase inhibitor 1)
- TIMP2 (TIMP metallopeptidase inhibitor 2)
- TIMP3 (TIMP metallopeptidase inhibitor 3)
- TIMP4 (TIMP metallopeptidase inhibitor 4)
- TLR2 (toll like receptor 2)
- TLR4 (toll like receptor 4)
- TNF (tumor necrosis factor)
- TNFSF12 (TNF superfamily member 12)
- TTR (transthyretin)
- VDR (vitamin D receptor)
- VEGFA (vascular endothelial growth factor A)
- ZNF148 (zinc finger protein 148)
